# regulation of metal ion transport

Organism: Xenopus tropicalis
Source: Gene Ontology annotations
Aspect: biological process
Evidence codes: IEA electronic annotation

Any process that modulates the frequency, rate, or extent of metal ion transport. Metal ion transport is the directed movement of metal ions, any metal ion with an electric charge, into, out of or within a cell, or between cells, by means of some agent such as a transporter or pore.

Genes annotated directly (1):
- nos1 (nitric oxide synthase 1): acts upstream of or within, IEA

Further genes annotated to more specific terms (54):
akap6 fkbp1a homer3 slc31a2 casr cacng1 kcnip3 kcnab1 kcns1 casq1 fxyd6 trdn dpp10 dpp6 homer2 fxyd1 kcnab2 kcns2 wnk2 wnk1 kcng3 kcnip1 wnk3 drd4 tesc
kcnip2 kcnab3 cacng6 npsr1 drd2 kcnip4 LOC100496148 lgals3 fmr1 LOC100493708 kcnrg homer1 pln casq2 fkbp1b efhb nkain3 kcnk16 commd1 nkain1 LOC116406955 nkain4 nkain2 wnk4 saraf
aplnr nedd4l tmem38b tmem38a

Identifier: GO:0010959
Parent terms: is a regulation of monoatomic ion transport
Regulates: regulates metal ion transport
Child terms with annotated genes: regulation of sodium ion transport (13); regulation of potassium ion transport (20); regulation of calcium ion transport (24); regulation of copper ion transmembrane transport (1)
